Organism: Homo sapiens
Source: Harmonizome dataset GeneRIF Biological Term Annotations
Set type: biological term
Association: gene-biological term associations from literature-supported statements describing functions of genes
Measurement: association by literature curation

Genes (8):
BAD BIRC5 ESR1 GLRA1 KCNA4 PHB1 PIM3 TGFB1

Gene set: ginsenoside
